Organism: Homo sapiens
Source: Rat Genome Database Pathway Ontology annotations
Evidence codes: TAS traceable author statement

Genes annotated directly (54):
- MED18 (mediator complex subunit 18): TAS PMID:24088064
- MED14 (mediator complex subunit 14): TAS PMID:24088064
- MED30 (mediator complex subunit 30): TAS PMID:24088064
- MED6 (mediator complex subunit 6): TAS PMID:24088064
- POLR2E (RNA polymerase II, I and III subunit E): TAS PMID:22960599
- CDC14A (cell division cycle 14A): TAS PMID:22622228; TAS PMID:23837720
- MED9 (mediator complex subunit 9): TAS PMID:24088064
- MED8 (mediator complex subunit 8): TAS PMID:24088064
- POLR2K (RNA polymerase II, I and III subunit K): TAS PMID:22960599
- POLR2J (RNA polymerase II subunit J): TAS PMID:22960599
- MED13L (mediator complex subunit 13L): TAS PMID:24088064
- CDC14B (cell division cycle 14B): TAS PMID:22622228; TAS PMID:23837720
- CDK8 (cyclin dependent kinase 8): TAS PMID:22622228; TAS PMID:23837720; TAS PMID:24088064
- MED4 (mediator complex subunit 4): TAS PMID:24088064
- CDK9 (cyclin dependent kinase 9): TAS PMID:22622228; TAS PMID:23837720
- MED24 (mediator complex subunit 24): TAS PMID:24088064
- CTDP1 (CTD phosphatase 1): TAS PMID:22622228; TAS PMID:23837720
- MED1 (mediator complex subunit 1): TAS PMID:24088064
- MED19 (mediator complex subunit 19): TAS PMID:24088064
- MED21 (mediator complex subunit 21): TAS PMID:24088064
- MED22 (mediator complex subunit 22): TAS PMID:24088064
- MED25 (mediator complex subunit 25): TAS PMID:24088064
- POLR2D (RNA polymerase II subunit D): TAS PMID:22960599
- MED31 (mediator complex subunit 31): TAS PMID:24088064
- POLR2A (RNA polymerase II subunit A): TAS PMID:22960599
- MED13 (mediator complex subunit 13): TAS PMID:24088064
- CDK19 (cyclin dependent kinase 19): TAS PMID:24088064
- MED15 (mediator complex subunit 15): TAS PMID:24088064
- MED27 (mediator complex subunit 27): TAS PMID:24088064
- MED23 (mediator complex subunit 23): TAS PMID:24088064
- POLR2G (RNA polymerase II subunit G): TAS PMID:22960599
- MED16 (mediator complex subunit 16): TAS PMID:24088064
- CDK12 (cyclin dependent kinase 12): TAS PMID:22622228; TAS PMID:23837720
- MED29 (mediator complex subunit 29): TAS PMID:24088064
- RPAP2 (RNA polymerase II associated protein 2): TAS PMID:22622228; TAS PMID:23837720
- SSU72 (SSU72 homolog, RNA polymerase II CTD phosphatase): TAS PMID:22622228; TAS PMID:23837720
- POLR2F (RNA polymerase II, I and III subunit F): TAS PMID:22960599
- MED12 (mediator complex subunit 12): TAS PMID:24088064
- MED11 (mediator complex subunit 11): TAS PMID:24088064
- MED26 (mediator complex subunit 26): TAS PMID:24088064
- MED28 (mediator complex subunit 28): TAS PMID:24088064
- POLR2C (RNA polymerase II subunit C): TAS PMID:22960599
- POLR2I (RNA polymerase II subunit I): TAS PMID:22960599
- CTDSP1 (CTD small phosphatase 1): TAS PMID:22622228; TAS PMID:23837720
- MED7 (mediator complex subunit 7): TAS PMID:24088064
- MED12L (mediator complex subunit 12L): TAS PMID:24088064
- MED10 (mediator complex subunit 10): TAS PMID:24088064
- POLR2H (RNA polymerase II, I and III subunit H): TAS PMID:22960599
- POLR2B (RNA polymerase II subunit B): TAS PMID:22960599
- MED20 (mediator complex subunit 20): TAS PMID:24088064
- CDK7 (cyclin dependent kinase 7): TAS PMID:22622228; TAS PMID:23837720
- MED17 (mediator complex subunit 17): TAS PMID:24088064
- POLR2L (RNA polymerase II, I and III subunit L): TAS PMID:22960599
- CCNC (cyclin C): TAS PMID:24088064

Further genes annotated to more specific terms (264):
AAR2, ACIN1, AFF1, AFF4, AQR, ATXN7, ATXN7L3, BCAS2, BUD31, CCDC12, CCNH, CCNK, CCNT1, CCNT2, CDC40, CDC5L, CDC73, CHERP, CLP1, CPSF1, CPSF2, CPSF3, CPSF4, CPSF6, CPSF7,
CRNKL1, CSTF1, CSTF2, CSTF2T, CSTF3, CTNNBL1, CTR9, CWC15, DDX23, DDX39B, DDX42, DDX46, DDX5, DHX15, DHX16, DHX38, DHX8, DR1, DXO, EAF1, EAF2, EFTUD2, EIF4A3, ELL, ELL2,
ELL3, ENY2, ERCC2, ERCC3, ERCC5, FIP1L1, GTF2A1, GTF2A2, GTF2B, GTF2E1, GTF2E2, GTF2F1, GTF2F2, GTF2H1, GTF2H2, GTF2H3, GTF2H4, GTF2H5, HCFC2, HNRNPA0, HNRNPA1, HNRNPA1L2, HNRNPA2B1, HNRNPA3, HNRNPAB,
HNRNPC, HNRNPD, HNRNPH1, HNRNPH3, HNRNPK, HNRNPL, HNRNPM, HNRNPR, HNRNPU, HSPA1A, HSPA1B, HSPA1L, HSPA2, HSPA6, HSPA8, ISY1, KAT14, KAT2A, KAT2B, LEO1, LSM2, LSM3, LSM4, LSM5, LSM6,
LSM7, LSM8, MAGOH, MAGOHB, MBIP, MBNL1, MLLT1, MLLT3, MNAT1, NCBP1, NCBP2, NELFA, NELFB, NELFCD, NELFE, NUDT21, PABPN1, PAF1, PAPOLA, PAPOLB, PAPOLG, PCBP1, PCF11, PHF5A, PLRG1,
PNN, POLE3, PPIE, PPIG, PPIH, PPIL1, PPIL2, PPIL3, PQBP1, PRPF18, PRPF19, PRPF3, PRPF31, PRPF38A, PRPF38B, PRPF4, PRPF40A, PRPF40B, PRPF6, PRPF8, PTBP1, PTBP2, PUF60, QKI, RAMAC,
RBM17, RBM22, RBM25, RBM8A, RBMX, RBMXL1, RNGTT, RNMT, RNPS1, RTF1, SART1, SART3, SF1, SF3A1, SF3A2, SF3A3, SF3B1, SF3B2, SF3B3, SF3B4, SF3B5, SF3B6, SGF29, SKIC8, SLU7,
SMNDC1, SNRNP200, SNRNP27, SNRNP40, SNRNP70, SNRPA, SNRPA1, SNRPB, SNRPB2, SNRPC, SNRPD1, SNRPD2, SNRPD3, SNRPE, SNRPF, SNRPG, SNU13, SNW1, SRRM1, SRRM2, SRRM4, SRSF1, SRSF10, SRSF11, SRSF12,
SRSF2, SRSF3, SRSF4, SRSF5, SRSF6, SRSF7, SRSF8, SRSF9, SSRP1, SUPT16H, SUPT20H, SUPT3H, SUPT4H1, SUPT5H, SUPT7L, SYF2, SYMPK, SYNCRIP, TADA1, TADA2A, TADA2B, TADA3, TAF1, TAF10, TAF11,
TAF12, TAF13, TAF15, TAF2, TAF3, TAF4, TAF5, TAF5L, TAF6, TAF6L, TAF7, TAF8, TAF9, TBP, TCEA1, TCEA2, TCEA3, TCERG1, THOC1, THOC2, THOC3, TIAL1, TRA2A, TRA2B, TRRAP,
TXNL4A, U2AF1, U2AF2, U2SURP, USP22, USP39, WBP11, WDR33, WDR5, XAB2, XRN2, YEATS2, ZMAT2, ZZZ3

Pathway: RNA polymerase II transcription pathway
The series of events governing the synthesis of protein-coding messenger RNA (mRNA) precursors and of transcripts of many classes of non-coding genes.
Identifier: PW:0000127
Parent terms: is a eukaryotic RNA polymerase transcription pathway
Child terms with annotated genes: RNA polymerase II transcription initiation pathway (58); RNA polymerase II transcription elongation pathway (35); RNA polymerase II transcription termination pathway (18); mRNA maturation pathway (178); lncRNA maturation pathway (153)
